Organism: Rattus norvegicus
Source: miEAA, GO Annotations mature

microRNAs (1):
- rno-miR-181c-5p

microRNA set: positive regulation of reactive oxygen species metabolic process (GO:2000379)
